Gene set: TG(24:0/20:4(8Z,11Z,14Z,17Z)/20:1(11Z))
Species: Homo sapiens
Database: Harmonizome dataset HMDB Metabolites of Enzymes
Link: http://www.hmdb.ca/metabolites/HMDB47610
Set type: metabolite
Association: protein-metabolite associations by manual literature curation
Measurement: association by literature curation

Genes (34):
SLC27A1, APOA4, LIPE, DGAT1, CETP, DGAT2, CPT1B, MOGAT2, PLB1, LIPF, LIPG, APOC3, MTTP, APOA5, LPL, CEL, LIPC, PNLIPRP1, PNLIPRP2, MGLL, MOGAT1, PNPLA4, CD36, PNLIP, CPT1A,
CPT2, PNPLA3, MOGAT3, APOB, LIPA, APOE, CES1, P4HB, APOA1
